Organism: Homo sapiens
Source: Harmonizome dataset GeneRIF Biological Term Annotations
Set type: biological term
Association: gene-biological term associations from literature-supported statements describing functions of genes
Measurement: association by literature curation

Genes (53):
MIR200C, E2F5, PTEN, TCL1A, CBLB, MIR181B1, CYP19A1, PLAU, PLAG1, ATG5, MIR193B, HRAS, MIR152, HSPA5, MIR210, ZAP70, SNAI2, TIMP3, RALA, EGFR, BCL2, TLR4, TNF, LCK, MIR199A1,
MIR424, DDX3X, CEBPA, MIR21, MIR222, MIR181A2, HPRT1, KLF6, MIR98, MIR199A2, PGRMC1, MIR30D, MIR16-1, MIR181B2, PRKCD, CDKN1B, MIR107, THRB, ILF3, DUSP6, KAT2B, MIR193A, ABCG2, MIR15A, MIR181A1,
MIR143, PGR, MAP2K4

Set: mir181a
